Organism: Mus musculus
Source: DIANA-TarBase v9

Targets supported by HITS-CLIP (2):
- Supt6 (SPT6, histone chaperone and transcription elongation factor)
- Cnot9 (CCR4-NOT transcription complex, subunit 9)

microRNA: mmu-miR-1899
